# blood vessel endothelial cell differentiation (GO:0060837)

Organism: Mus musculus
Source: miEAA, GO Annotations indirect mature

microRNAs (5):
- mmu-miR-324-3p
- mmu-miR-124-3p
- mmu-miR-451a
- mmu-miR-24-3p
- mmu-miR-181a-5p
